Organism: Homo sapiens
Source: Human Protein Atlas (part 4 of 4)

Genes, continued:
- LRP1B: (cell type enhanced, 7072.9 nCPM)
- ENSG00000285953: (group enriched, 14.7 nCPM)
- CPA6: (cell type enhanced, 503.4 nCPM)
- PCDHGB7: (group enriched, 2.5 nCPM)
- PPP1R3B: (cell type enhanced, 8.7 nCPM)
- CPED1: (group enriched, 752.7 nCPM)
- REELD1: (cell type enhanced, 5.0 nCPM)
- MROH6: (cell type enhanced, 2.6 nCPM)
- GREM1: (group enriched, 91.6 nCPM)
- PER3: (cell type enhanced, 437.2 nCPM)
- HIF3A (hypoxia inducible factor 3 subunit alpha): (cell type enhanced, 513.3 nCPM)
- DACT3: (cell type enhanced, 39.1 nCPM)
- NTRK3: (cell type enhanced, 830.2 nCPM)
- UNC5C (unc-5 netrin receptor C): (cell type enhanced, 2265.6 nCPM)
- GAD1: (group enriched, 137.0 nCPM)
- ASCL4 (achaete-scute family bHLH transcription factor 4): (cell type enhanced, 9.9 nCPM)
- SCAMP3: (cell type enhanced, 27.7 nCPM)
- FZD8: (cell type enhanced, 32.5 nCPM)
- GSG1L: (group enriched, 202.5 nCPM)
- ALK: (cell type enhanced, 321.2 nCPM)
- PIRT: (group enriched, 22.0 nCPM)
- SLC71A1: (cell type enhanced, 24.1 nCPM)
- SIRPB2: (cell type enhanced, 47.4 nCPM)
- GTF2IRD2: (group enriched, 22.5 nCPM)
- CLDND1: (cell type enhanced, 681.9 nCPM)
- CRIP3 (cysteine rich protein 3): (cell type enhanced, 7.2 nCPM)
- KIRREL3 (kirre like nephrin family adhesion molecule 3): (group enriched, 989.3 nCPM)
- FRYL: (cell type enhanced, 1417.3 nCPM)
- HMCN1: (cell type enhanced, 763.6 nCPM)
- EPHB1: (cell type enhanced, 293.8 nCPM)
- PLPPR1: (group enriched, 804.1 nCPM)
- ALG9: (cell type enhanced, 30.7 nCPM)
- TREX1: (group enriched, 10.2 nCPM)
- C1GALT1C1: (group enriched, 12.5 nCPM)
- SEMA5B: (cell type enhanced, 79.2 nCPM)
- FGF9: (cell type enhanced, 223.3 nCPM)
- KCNN2: (cell type enhanced, 497.6 nCPM)
- LRMDA: (cell type enhanced, 4340.8 nCPM)
- PABPC1L2B: (cell type enhanced, 3.6 nCPM)
- NDE1 (nudE neurodevelopment protein 1): (group enriched, 160.5 nCPM)
- FAT3: (cell type enhanced, 2681.6 nCPM)
- HSPB2: (cell type enhanced, 6.1 nCPM)
- ADGRL3: (group enriched, 4935.9 nCPM)
- DOCK10: (cell type enhanced, 2022.0 nCPM)
- CARNS1: (cell type enriched, 418.2 nCPM)
- LTC4S: (cell type enhanced, 165.2 nCPM)
- B3GALT4: (group enriched, 7.2 nCPM)
- SH3TC1: (cell type enhanced, 112.2 nCPM)
- RHOU: (cell type enriched, 189.0 nCPM)
- DECR2: (cell type enhanced, 6.7 nCPM)
- PCDHGC3 (protocadherin gamma subfamily C, 3): (cell type enriched, 446.1 nCPM)
- CLMN: (cell type enhanced, 640.6 nCPM)
- FAM220A: (group enriched, 3.0 nCPM)
- TRIB2 (tribbles pseudokinase 2): (cell type enhanced, 229.8 nCPM)
- SOX5: (cell type enhanced, 2542.8 nCPM)
- CDH23: (cell type enhanced, 443.6 nCPM)
- ZNF8: (group enriched, 11.3 nCPM)
- TRIM26: (group enriched, 34.6 nCPM)
- LHFPL2: (cell type enhanced, 837.1 nCPM)
- BCAN: (group enriched, 494.4 nCPM)
- NRBP2: (cell type enhanced, 91.4 nCPM)
- GPR162: (group enriched, 38.2 nCPM)
- SAP25: (cell type enhanced, 34.1 nCPM)
- ZNF469 (zinc finger protein 469): (cell type enhanced, 27.4 nCPM)
- PRDM5: (cell type enhanced, 229.8 nCPM)
- TIMP4: (cell type enhanced, 99.6 nCPM)
- SNAP91: (cell type enhanced, 290.1 nCPM)
- CEP97: (cell type enhanced, 123.2 nCPM)
- EPN2: (cell type enriched, 1696.4 nCPM)
- BOC: (cell type enhanced, 645.9 nCPM)
- GRIK3: (cell type enriched, 841.5 nCPM)
- MICB: (cell type enhanced, 7.2 nCPM)
- RTN4: (cell type enhanced, 3824.3 nCPM)
- SAMD9L: (cell type enhanced, 93.7 nCPM)
- RNASEK: (cell type enhanced, 86.9 nCPM)
- NLGN3: (cell type enriched, 144.7 nCPM)
- QKI (QKI, KH domain containing RNA binding): (cell type enhanced, 5472.3 nCPM)
- FAM124A: (cell type enhanced, 277.5 nCPM)
- GRIN2D: (cell type enhanced, 30.1 nCPM)
- ENSG00000249141: (cell type enhanced, 34.3 nCPM)
- DUSP8: (cell type enhanced, 9.2 nCPM)
- PCDHA1: (group enriched, 2.6 nCPM)
- PLCH2: (group enriched, 36.0 nCPM)
- PIK3C2B: (cell type enhanced, 174.7 nCPM)
- PRUNE2: (cell type enhanced, 1226.8 nCPM)
- TEN1: (group enriched, 4.0 nCPM)
- MASP1: (cell type enhanced, 61.5 nCPM)
- PLEKHH1: (cell type enhanced, 854.7 nCPM)
- SCARA3: (cell type enhanced, 123.1 nCPM)
- TRO: (cell type enhanced, 28.7 nCPM)
- LRRC8D: (cell type enhanced, 57.6 nCPM)
- NAALAD2: (cell type enhanced, 148.8 nCPM)
- SYNRG: (cell type enhanced, 139.2 nCPM)
- CNTNAP3B: (cell type enhanced, 260.8 nCPM)
- LANCL1: (cell type enhanced, 662.4 nCPM)
- MAP4K4: (cell type enhanced, 1371.9 nCPM)
- LY75: (cell type enriched, 69.9 nCPM)
- TF (transferrin): (group enriched, 11977.3 nCPM)
- XYLT1: (group enriched, 2103.6 nCPM)
- SOBP: (cell type enhanced, 460.5 nCPM)
- CHADL: (cell type enhanced, 102.9 nCPM)
- LINC02218 (long independently transcribed non-coding RNA 2218): (group enriched, 12.7 nCPM)
- PTPRZ1 (protein tyrosine phosphatase receptor type Z1): (cell type enriched, 3945.7 nCPM)
- CHKB: (cell type enhanced, 48.0 nCPM)
- SNX15: (cell type enhanced, 17.6 nCPM)
- MAG: (cell type enriched, 466.0 nCPM)
- TOP3A: (group enriched, 22.8 nCPM)
- CDH18: (cell type enhanced, 324.6 nCPM)
- TFEB: (cell type enhanced, 171.6 nCPM)
- HMGA2: (cell type enhanced, 455.3 nCPM)
- GPR137B: (cell type enhanced, 314.9 nCPM)
- MEMO1: (group enriched, 409.4 nCPM)
- CYSLTR1: (cell type enhanced, 82.2 nCPM)
- TRIM67: (group enriched, 25.7 nCPM)
- SLC4A8: (cell type enhanced, 239.9 nCPM)
- ENSG00000273291: (cell type enhanced, 15.7 nCPM)
- SLCO2B1: (group enriched, 659.0 nCPM)
- PHYHD1: (cell type enhanced, 74.9 nCPM)
- GRIA4: (group enriched, 3016.8 nCPM)
- PHF24: (cell type enhanced, 13.8 nCPM)
- FNIP1: (group enriched, 474.3 nCPM)
- ZNF443: (cell type enhanced, 5.3 nCPM)
- CDH7: (group enriched, 63.3 nCPM)
- PRDM11: (cell type enhanced, 293.8 nCPM)
- KCNIP1: (cell type enhanced, 600.4 nCPM)
- SAMD1: (cell type enhanced, 12.5 nCPM)
- GRID2: (cell type enriched, 16983.7 nCPM)
- RASGEF1C (RasGEF domain family member 1C): (cell type enriched, 688.5 nCPM)
- ITPR2 (inositol 1,4,5-trisphosphate receptor type 2): (cell type enhanced, 2534.3 nCPM)
- INTS3: (group enriched, 77.6 nCPM)
- PPM1B: (cell type enhanced, 298.3 nCPM)
- PACC1: (cell type enhanced, 98.8 nCPM)
- RALYL: (cell type enhanced, 1183.9 nCPM)
- SALL2: (cell type enhanced, 30.1 nCPM)
- LRRTM1: (cell type enhanced, 19.2 nCPM)
- BBS2: (cell type enhanced, 288.9 nCPM)
- CHRDL1: (cell type enhanced, 115.3 nCPM)
- LHFPL3 (LHFPL tetraspan subfamily member 3): (group enriched, 4454.9 nCPM)
- RABGEF1: (group enriched, 328.0 nCPM)
- LRCH1: (cell type enhanced, 583.4 nCPM)
- AMER2: (group enriched, 358.9 nCPM)
- SAPCD1: (group enriched, 7.2 nCPM)
- CCP110: (cell type enhanced, 289.5 nCPM)
- DCHS1: (cell type enhanced, 32.0 nCPM)
- DPYSL2: (cell type enhanced, 588.8 nCPM)
- HMGCLL1: (cell type enhanced, 169.0 nCPM)
- PCMTD2: (cell type enhanced, 167.9 nCPM)
- BORCS7: (group enriched, 31.0 nCPM)
- STAMBPL1: (cell type enhanced, 148.9 nCPM)
- LPCAT2: (cell type enhanced, 730.5 nCPM)
- TCF12: (cell type enhanced, 2034.9 nCPM)
- ANLN: (cell type enhanced, 484.2 nCPM)
- PCDHGA10: (group enriched, 39.3 nCPM)
- NES: (cell type enhanced, 81.1 nCPM)
- CNKSR2: (group enriched, 217.8 nCPM)
- TRIM34: (cell type enriched, 27.7 nCPM)
- PLEKHH2: (cell type enhanced, 529.3 nCPM)
- SMG8: (cell type enhanced, 5.0 nCPM)
- CCDC163: (cell type enhanced, 17.8 nCPM)
- MRAS: (cell type enhanced, 131.7 nCPM)
- POU6F2: (cell type enhanced, 349.5 nCPM)
- ZDHHC14: (cell type enhanced, 603.9 nCPM)
- EFNA4: (cell type enhanced, 2.2 nCPM)
- TRAPPC12: (cell type enhanced, 110.1 nCPM)
- FXYD7: (group enriched, 19.7 nCPM)
- ZNF816: (cell type enhanced, 4.8 nCPM)
- TMEM119: (cell type enhanced, 57.8 nCPM)
- TRIM39: (group enriched, 6.9 nCPM)
- CREB5: (cell type enhanced, 878.6 nCPM)
- SPOCK3 (SPARC (osteonectin), cwcv and kazal like domains proteoglycan 3): (group enriched, 1828.7 nCPM)
- VSTM2A: (group enriched, 9.4 nCPM)
- LIFR: (cell type enhanced, 851.8 nCPM)
- STIMATE: (cell type enhanced, 38.1 nCPM)
- PSRC1: (cell type enhanced, 72.2 nCPM)
- SRGAP2: (group enriched, 2480.3 nCPM)
- AKAP6: (cell type enhanced, 1258.9 nCPM)
- CXCL14: (cell type enhanced, 1723.1 nCPM)
- PDZD2: (cell type enhanced, 1244.7 nCPM)
- DBNDD2: (cell type enriched, 618.9 nCPM)
- RFX4: (group enriched, 688.3 nCPM)
- ASTN1: (group enriched, 456.6 nCPM)
- ZCWPW2: (cell type enhanced, 69.6 nCPM)
- DEMA1: (cell type enhanced, 19.7 nCPM)
- TLDC2: (cell type enhanced, 55.4 nCPM)
- GAL3ST3: (cell type enhanced, 8.0 nCPM)
- LUZP2: (cell type enriched, 2829.7 nCPM)
- SHISA9: (cell type enhanced, 655.0 nCPM)
- PHACTR3: (cell type enhanced, 502.1 nCPM)
- CASP8AP2: (cell type enhanced, 49.8 nCPM)
- GRIA1: (cell type enriched, 3894.3 nCPM)
- HAUS3: (group enriched, 4.0 nCPM)
- PCSK6: (cell type enhanced, 978.9 nCPM)
- LRRC63: (cell type enhanced, 202.8 nCPM)
- MAGEC3: (cell type enhanced, 34.4 nCPM)
- EML6: (cell type enhanced, 193.3 nCPM)
- CC2D1A: (cell type enhanced, 46.5 nCPM)
- TRIL: (cell type enhanced, 69.5 nCPM)
- AIFM3: (cell type enhanced, 15.9 nCPM)
- CYSLTR2: (cell type enhanced, 44.7 nCPM)
- GPR156: (cell type enhanced, 34.3 nCPM)
- PTN: (cell type enhanced, 1067.9 nCPM)
- PRTG: (cell type enhanced, 173.0 nCPM)
- SCN9A: (cell type enhanced, 299.5 nCPM)
- CPT1B: (cell type enhanced, 12.8 nCPM)
- CDK19: (cell type enhanced, 726.4 nCPM)
- CDIP1: (cell type enhanced, 48.2 nCPM)
- GRIK4: (cell type enhanced, 398.1 nCPM)
- ZIC4: (group enriched, 75.3 nCPM)
- STK32B: (cell type enhanced, 293.8 nCPM)
- CDK3: (group enriched, 7.0 nCPM)
- GJC2: (group enriched, 41.1 nCPM)
- SGIP1: (cell type enhanced, 618.5 nCPM)
- CHST10: (cell type enhanced, 29.2 nCPM)
- NALCN: (cell type enhanced, 606.0 nCPM)
- TNF: (cell type enriched, 7.8 nCPM)
- MECOM (MDS1 and EVI1 complex locus): (cell type enhanced, 2986.7 nCPM)
- NIPAL4: (cell type enhanced, 18.4 nCPM)
- OLFM1: (cell type enhanced, 78.3 nCPM)
- WDFY4: (cell type enhanced, 419.1 nCPM)
- IGSF9B: (cell type enhanced, 139.3 nCPM)
- PLEKHG3: (cell type enhanced, 142.7 nCPM)
- SPNS1: (group enriched, 17.3 nCPM)
- ASB3: (cell type enhanced, 874.7 nCPM)
- MRPL45: (cell type enhanced, 15.4 nCPM)
- ST6GALNAC6: (group enriched, 15.2 nCPM)
- CTTN: (cell type enhanced, 157.7 nCPM)
- ARL17A: (cell type enhanced, 31.9 nCPM)
- GFRAL: (cell type enhanced, 4.8 nCPM)
- PAQR4: (cell type enhanced, 61.0 nCPM)
- DAAM2: (cell type enhanced, 563.4 nCPM)
- SHTN1: (cell type enhanced, 1442.2 nCPM)
- ZKSCAN7 (zinc finger with KRAB and SCAN domains 7): (cell type enhanced, 12.0 nCPM)
- AHCYL1: (cell type enhanced, 560.5 nCPM)
- GLUD2: (cell type enhanced, 1.4 nCPM)
- SMOC1: (cell type enhanced, 747.0 nCPM)
- COL4A4: (cell type enhanced, 493.8 nCPM)
- S100Z: (cell type enhanced, 224.3 nCPM)
- GLUL: (group enriched, 5656.4 nCPM)
- IPO4: (cell type enhanced, 2.3 nCPM)
- BBOX1: (cell type enhanced, 122.3 nCPM)
- SRGAP2B (SLIT-ROBO Rho GTPase activating protein 2B): (group enriched, 457.6 nCPM)
- KRT222: (cell type enhanced, 2.0 nCPM)
- PRKCA: (cell type enhanced, 1773.9 nCPM)
- ENSG00000285837: (cell type enriched, 181.8 nCPM)
- PTCHD1: (cell type enhanced, 105.5 nCPM)
- IPO13: (group enriched, 83.1 nCPM)
- MPZ: (cell type enriched, 787.2 nCPM)
- SORBS1: (cell type enhanced, 1572.2 nCPM)
- KCNJ3: (cell type enhanced, 355.3 nCPM)
- SULF2: (cell type enhanced, 362.3 nCPM)
- KCNK4: (group enriched, 3.7 nCPM)
- PRAM1: (group enriched, 107.0 nCPM)
- SPSB4: (cell type enhanced, 76.0 nCPM)
- COL8A2: (cell type enhanced, 26.0 nCPM)
- VMA12: (cell type enhanced, 16.5 nCPM)
- RGS20: (group enriched, 478.7 nCPM)
- IL1RAPL1: (cell type enhanced, 7726.1 nCPM)
- SHC4: (cell type enhanced, 373.2 nCPM)
- PCDH19: (cell type enhanced, 71.8 nCPM)
- PGM2: (cell type enhanced, 438.9 nCPM)
- EPHA6 (EPH receptor A6): (group enriched, 312.0 nCPM)
- WDR17: (cell type enhanced, 231.9 nCPM)
- H3-7: (cell type enhanced, 2.2 nCPM)
- ACVR1C: (cell type enhanced, 115.7 nCPM)
- SLC30A10 (solute carrier family 30 member 10): (cell type enhanced, 133.3 nCPM)
- RGS6: (cell type enhanced, 683.7 nCPM)
- NME9: (cell type enhanced, 159.3 nCPM)
- SCLY: (group enriched, 54.0 nCPM)
- EHBP1: (cell type enhanced, 1537.9 nCPM)
- TCEAL2: (cell type enhanced, 128.3 nCPM)
- CD59: (cell type enhanced, 83.2 nCPM)
- LUC7L2: (cell type enhanced, 315.1 nCPM)
- INTU: (cell type enhanced, 290.9 nCPM)
- LENG8: (cell type enhanced, 115.5 nCPM)
- ISY1: (cell type enhanced, 14.2 nCPM)
- PTPRT (protein tyrosine phosphatase receptor type T): (cell type enhanced, 3596.7 nCPM)
- CRK: (cell type enhanced, 70.8 nCPM)
- CBS: (group enriched, 15.8 nCPM)
- PDCD6 (programmed cell death 6): (cell type enhanced, 60.8 nCPM)
- TMEM217 (transmembrane protein 217): (cell type enhanced, 5.4 nCPM)
- NR4A3: (cell type enhanced, 773.9 nCPM)
- PLCL2: (group enriched, 495.4 nCPM)
- FGFR3: (cell type enhanced, 527.6 nCPM)
- CLN8: (cell type enhanced, 4.1 nCPM)
- ITPK1: (group enriched, 162.8 nCPM)
- TMEM108: (cell type enhanced, 1263.6 nCPM)
- ZNF568: (cell type enhanced, 48.3 nCPM)
- ALDH1L1: (cell type enhanced, 262.8 nCPM)
- TSPAN11: (cell type enhanced, 124.3 nCPM)
- STAC: (cell type enhanced, 170.0 nCPM)
- PABPN1: (group enriched, 192.7 nCPM)
- SOX21 (SRY-box transcription factor 21): (cell type enhanced, 32.0 nCPM)
- SYT16: (cell type enhanced, 203.8 nCPM)
- SIPA1L2: (cell type enhanced, 647.2 nCPM)
- NFASC: (cell type enhanced, 575.5 nCPM)
- GYS2: (cell type enhanced, 2.2 nCPM)
- S1PR1: (group enriched, 71.3 nCPM)
- TCEAL7: (cell type enhanced, 88.0 nCPM)
- SELPLG: (cell type enhanced, 140.9 nCPM)
- GRIK2: (cell type enhanced, 1616.2 nCPM)
- LSM14A: (cell type enhanced, 180.8 nCPM)
- GPM6A: (cell type enhanced, 5162.2 nCPM)
- DLG5: (cell type enhanced, 63.1 nCPM)
- LILRB2: (cell type enhanced, 12.5 nCPM)
- SLC44A5: (cell type enhanced, 366.4 nCPM)
- FGF10: (cell type enhanced, 116.5 nCPM)
- PDE3A: (cell type enhanced, 1070.1 nCPM)
- ATP8A1: (cell type enhanced, 1233.4 nCPM)
- ZDHHC22: (cell type enhanced, 41.7 nCPM)
- ATAT1: (cell type enhanced, 28.3 nCPM)
- TM9SF1 (transmembrane 9 superfamily member 1): (group enriched, 16.1 nCPM)
- ATG9A: (cell type enhanced, 18.4 nCPM)
- RLBP1 (retinaldehyde binding protein 1): (group enriched, 2970.2 nCPM)
- GPRASP3: (group enriched, 29.5 nCPM)
- ACAP3: (cell type enhanced, 143.9 nCPM)
- CRYM: (cell type enhanced, 50.9 nCPM)
- INO80D: (group enriched, 83.2 nCPM)
- OSBPL6: (cell type enhanced, 526.9 nCPM)
- FAM171B: (cell type enhanced, 387.8 nCPM)
- MOBP: (cell type enriched, 1900.1 nCPM)
- ABCA6: (cell type enhanced, 338.3 nCPM)
- SERPINI2: (cell type enhanced, 337.4 nCPM)
- ZBTB4: (group enriched, 56.9 nCPM)
- ZNF345: (cell type enhanced, 55.5 nCPM)
- TMCC2: (cell type enhanced, 86.1 nCPM)
- LRRN1: (cell type enhanced, 549.8 nCPM)
- PAK3: (cell type enhanced, 628.6 nCPM)
- TMEM35A: (group enriched, 24.6 nCPM)
- SNTB2: (cell type enhanced, 271.6 nCPM)
- MKRN3 (makorin ring finger protein 3): (group enriched, 195.8 nCPM)
- ZNF436: (group enriched, 8.8 nCPM)
- KLHDC8A: (cell type enhanced, 118.0 nCPM)
- TLR1: (group enriched, 200.8 nCPM)
- FJX1: (cell type enhanced, 39.3 nCPM)
- KIF25: (cell type enhanced, 17.5 nCPM)
- ETNPPL: (cell type enriched, 513.6 nCPM)
- MILR1: (cell type enhanced, 77.4 nCPM)
- BMPER: (cell type enhanced, 267.6 nCPM)
- ZNF311: (cell type enhanced, 5.5 nCPM)
- PLCB2: (cell type enhanced, 109.5 nCPM)
- CDH11: (cell type enhanced, 238.6 nCPM)
- WDR49: (group enriched, 618.4 nCPM)
- CKB: (cell type enhanced, 2585.4 nCPM)
- ADAMTS18: (cell type enhanced, 163.6 nCPM)
- STX7: (cell type enhanced, 442.5 nCPM)
- C3orf70: (cell type enhanced, 205.6 nCPM)
- SYT9: (cell type enhanced, 190.0 nCPM)
- G6PC2: (cell type enhanced, 1.2 nCPM)
- DSCAML1: (cell type enhanced, 884.9 nCPM)
- HHAT: (group enriched, 42.2 nCPM)
- OR2L3 (olfactory receptor family 2 subfamily L member 3): (cell type enhanced, 16.4 nCPM)
- ALDOA: (group enriched, 100.2 nCPM)
- CLIP3: (cell type enhanced, 38.3 nCPM)
- DCHS2: (group enriched, 115.2 nCPM)
- ARHGAP17: (cell type enhanced, 214.0 nCPM)
- SALL1: (cell type enhanced, 84.9 nCPM)
- AP1B1 (adaptor related protein complex 1 subunit beta 1): (cell type enhanced, 264.6 nCPM)
- SDHA (succinate dehydrogenase complex flavoprotein subunit A): (cell type enhanced, 52.3 nCPM)
- COL9A1: (group enriched, 339.5 nCPM)
- OPRL1 (opioid related nociceptin receptor 1): (cell type enhanced, 6.1 nCPM)
- ARMH1: (cell type enhanced, 121.3 nCPM)
- HKDC1 (hexokinase domain containing 1): (cell type enriched, 1675.6 nCPM)
- AK5: (cell type enhanced, 864.8 nCPM)
- TICAM2: (group enriched, 31.2 nCPM)
- POLR3E: (cell type enhanced, 22.2 nCPM)
- BIN1: (cell type enhanced, 299.9 nCPM)
- SIGLEC10: (cell type enhanced, 54.9 nCPM)
- DDAH1: (cell type enhanced, 423.4 nCPM)
- GRIK1: (group enriched, 1553.2 nCPM)
- MSRA: (cell type enhanced, 499.2 nCPM)
- SEC14L2: (cell type enhanced, 88.8 nCPM)
- FERMT1: (cell type enhanced, 356.2 nCPM)
- SLC25A32 (solute carrier family 25 member 32): (cell type enhanced, 52.8 nCPM)
- L3MBTL3: (cell type enhanced, 234.7 nCPM)
- CACNA1E: (group enriched, 261.9 nCPM)
- ZNF502: (cell type enhanced, 7.9 nCPM)
- DPP10: (group enriched, 7509.2 nCPM)
- PAX3: (group enriched, 663.4 nCPM)
- TMEM156: (cell type enhanced, 394.1 nCPM)
- PRR5L: (cell type enhanced, 340.5 nCPM)
- LPAR6: (cell type enhanced, 893.3 nCPM)
- SERTAD4: (cell type enhanced, 6.7 nCPM)
- ADAMTS14 (ADAM metallopeptidase with thrombospondin type 1 motif 14): (cell type enhanced, 28.8 nCPM)
- PLCH1: (cell type enhanced, 449.3 nCPM)
- SHANK3: (group enriched, 60.0 nCPM)
- KRT40: (cell type enhanced, 1.4 nCPM)
- RBM14: (group enriched, 59.9 nCPM)
- ACSS1 (acyl-CoA synthetase short chain family member 1): (cell type enhanced, 348.8 nCPM)
- FABP7: (group enriched, 895.8 nCPM)
- TRPC3: (group enriched, 60.9 nCPM)
- DCLK2: (cell type enhanced, 1117.2 nCPM)
- GSTT2 (glutathione S-transferase theta 2 (gene/pseudogene)): (cell type enhanced, 4.7 nCPM)
- LRP4 (LDL receptor related protein 4): (cell type enhanced, 305.5 nCPM)
- RFLNA: (cell type enhanced, 191.8 nCPM)
- FRMD4B: (cell type enhanced, 1580.4 nCPM)
- ITCH: (group enriched, 360.6 nCPM)
- CLEC17A (C-type lectin domain containing 17A): (group enriched, 35.1 nCPM)
- SLITRK4: (cell type enhanced, 36.0 nCPM)
- PALM: (cell type enhanced, 125.4 nCPM)
- DKK3: (cell type enriched, 1893.7 nCPM)
- WNT6: (cell type enhanced, 70.6 nCPM)
- NCKAP1L: (cell type enhanced, 262.5 nCPM)
- ITIH4: (cell type enhanced, 29.1 nCPM)
- WDFY1: (group enriched, 66.2 nCPM)
- NHLH2: (cell type enhanced, 7.3 nCPM)
- ANOS1: (cell type enhanced, 186.8 nCPM)
- FAM171A1: (cell type enhanced, 413.6 nCPM)
- VCAN: (group enriched, 2165.4 nCPM)
- PYCR3: (group enriched, 3.1 nCPM)
- GOLGA8M: (cell type enhanced, 8.6 nCPM)
- VAX1: (cell type enhanced, 2.3 nCPM)
- DNAAF4: (cell type enhanced, 48.0 nCPM)
- SHC2: (cell type enhanced, 77.0 nCPM)
- OSTN: (cell type enhanced, 19.0 nCPM)
- BLNK: (cell type enhanced, 703.1 nCPM)
- SBSPON (somatomedin B and thrombospondin type 1 domain containing): (cell type enhanced, 114.4 nCPM)
- MRAP2: (cell type enhanced, 41.5 nCPM)
- PBX2: (cell type enhanced, 23.6 nCPM)
- SCD5 (stearoyl-CoA desaturase 5): (cell type enhanced, 1526.6 nCPM)
- INPP5D: (cell type enriched, 1021.1 nCPM)
- ZNF536: (cell type enhanced, 1122.5 nCPM)
- PIEZO2: (cell type enhanced, 400.4 nCPM)
- SCG3: (cell type enhanced, 311.5 nCPM)
- CCDC88A: (cell type enhanced, 952.9 nCPM)
- NRCAM: (group enriched, 1948.9 nCPM)
- ZNF462 (zinc finger protein 462): (cell type enhanced, 730.3 nCPM)
- UNC5A: (cell type enhanced, 22.6 nCPM)
- TRAM1L1: (cell type enhanced, 14.7 nCPM)
- SMCR8 (SMCR8-C9orf72 complex subunit): (group enriched, 12.2 nCPM)
- NAV1: (cell type enhanced, 891.8 nCPM)
- PHF21B: (cell type enhanced, 306.5 nCPM)
- RSC1A1: (cell type enhanced, 1.3 nCPM)
- LILRB1: (group enriched, 73.1 nCPM)
- ALKBH6: (group enriched, 9.2 nCPM)
- COL24A1: (cell type enhanced, 220.6 nCPM)
- TMEM132A: (cell type enhanced, 185.3 nCPM)
- GBP7: (cell type enhanced, 3.9 nCPM)
- HDAC8: (group enriched, 252.7 nCPM)
- ENSG00000249240: (cell type enhanced, 127.3 nCPM)
- CTNNA2: (cell type enhanced, 4909.1 nCPM)
- SNTA1: (cell type enhanced, 165.9 nCPM)
- ITPKB: (cell type enhanced, 373.3 nCPM)
- RBMS3: (cell type enhanced, 1452.6 nCPM)
- GATB: (cell type enriched, 420.9 nCPM)
- C6orf47: (group enriched, 8.3 nCPM)
- ECEL1 (endothelin converting enzyme like 1): (group enriched, 109.4 nCPM)
- DDR1: (group enriched, 97.9 nCPM)
- ASPRV1: (cell type enhanced, 4.4 nCPM)
- ATL1: (cell type enhanced, 196.1 nCPM)
- MLLT6: (group enriched, 81.4 nCPM)
- RCBTB2: (cell type enhanced, 164.0 nCPM)
- GLI1: (group enriched, 38.0 nCPM)
- CACNA1C: (cell type enhanced, 284.3 nCPM)
- AFAP1L2: (cell type enhanced, 213.7 nCPM)
- ST8SIA4 (ST8 alpha-N-acetyl-neuraminide alpha-2,8-sialyltransferase 4): (cell type enhanced, 304.1 nCPM)
- ZNF625: (group enriched, 14.7 nCPM)
- SPATC1L: (cell type enhanced, 8.1 nCPM)
- ACOT4: (cell type enhanced, 1.3 nCPM)
- HOGA1 (4-hydroxy-2-oxoglutarate aldolase 1): (cell type enhanced, 37.1 nCPM)
- NRN1L: (cell type enhanced, 3.4 nCPM)
- DEPDC5: (group enriched, 50.5 nCPM)
- FOXG1 (forkhead box G1): (group enriched, 57.9 nCPM)
- TMC7: (cell type enhanced, 135.6 nCPM)
- DAB2IP: (cell type enhanced, 254.1 nCPM)
- LOXL3: (cell type enhanced, 83.6 nCPM)
- SHB: (cell type enhanced, 78.9 nCPM)
- ST6GAL2: (cell type enhanced, 182.5 nCPM)
- DTNA: (cell type enhanced, 5155.1 nCPM)
- CERS1: (group enriched, 377.9 nCPM)
- APC: (cell type enhanced, 738.9 nCPM)
- DLX2: (cell type enhanced, 9.5 nCPM)
- CD84: (cell type enhanced, 180.1 nCPM)
- SLIT2: (cell type enhanced, 2043.1 nCPM)
- RXRB (retinoid X receptor beta): (group enriched, 19.8 nCPM)
- TIGD4: (cell type enhanced, 43.7 nCPM)
- MARVELD1: (cell type enhanced, 65.1 nCPM)
- DISP3 (dispatched RND transporter family member 3): (group enriched, 35.6 nCPM)
- ENSG00000259066: (group enriched, 5.1 nCPM)
- MEGF10: (cell type enhanced, 455.9 nCPM)
- SLC27A1: (cell type enhanced, 163.1 nCPM)
- RGS4: (group enriched, 137.8 nCPM)
- RCC2 (regulator of chromosome condensation 2): (cell type enhanced, 86.5 nCPM)
- FRMPD2: (cell type enhanced, 130.1 nCPM)
- ERCC5: (group enriched, 49.0 nCPM)
- TBCE: (cell type enhanced, 2.4 nCPM)
- CYP27C1: (cell type enhanced, 41.5 nCPM)
- PRKACA: (cell type enhanced, 36.8 nCPM)
- PLXNB1: (cell type enhanced, 172.1 nCPM)
- PPFIA1: (cell type enhanced, 245.1 nCPM)
- LY6G5B: (group enriched, 8.8 nCPM)
- SYT14: (cell type enhanced, 234.2 nCPM)
- DPYSL4: (cell type enhanced, 17.1 nCPM)
- JAKMIP2: (cell type enhanced, 250.7 nCPM)
- ACACA: (cell type enhanced, 260.0 nCPM)
- DOCK2: (cell type enhanced, 790.5 nCPM)
- RAPGEF4: (cell type enhanced, 485.3 nCPM)
- PITPNC1: (cell type enhanced, 2098.3 nCPM)
- HS6ST3: (cell type enhanced, 1362.7 nCPM)
- TRIM62: (cell type enhanced, 61.0 nCPM)
- CLVS2: (cell type enhanced, 152.5 nCPM)
- RAB6C: (group enriched, 4.5 nCPM)
- ST6GALNAC2 (ST6 N-acetylgalactosaminide alpha-2,6-sialyltransferase 2): (cell type enhanced, 100.8 nCPM)
- IRF5: (cell type enhanced, 50.6 nCPM)
- OSBPL1A: (cell type enhanced, 657.7 nCPM)
- COL4A6: (cell type enhanced, 264.4 nCPM)
- VIT: (cell type enhanced, 145.3 nCPM)
- ACY3: (cell type enhanced, 50.6 nCPM)
- DPF1: (cell type enhanced, 32.2 nCPM)
- GABRB1: (cell type enhanced, 2573.4 nCPM)
- DLX1: (cell type enhanced, 13.9 nCPM)
- TNFRSF13C (TNF receptor superfamily member 13C): (group enriched, 71.0 nCPM)
- TTC23L: (group enriched, 158.3 nCPM)
- SERPINE2 (serpin family E member 2): (cell type enhanced, 462.2 nCPM)
- FLT1: (group enriched, 545.6 nCPM)
- CTNND1: (cell type enhanced, 134.0 nCPM)
- UNC5D (unc-5 netrin receptor D): (cell type enhanced, 1683.1 nCPM)
- BLM: (cell type enhanced, 259.0 nCPM)
- THSD1: (cell type enhanced, 42.0 nCPM)
- MDC1: (cell type enhanced, 19.8 nCPM)
- KIAA1755: (cell type enhanced, 191.1 nCPM)
- ENSG00000285218: (group enriched, 239.1 nCPM)
- ATP6V0C (ATPase H+ transporting V0 subunit c): (cell type enhanced, 112.7 nCPM)
- C1QTNF4: (group enriched, 48.0 nCPM)
- WHR1: (cell type enhanced, 11.6 nCPM)
- PANK4: (cell type enhanced, 7.1 nCPM)
- IGSF6: (group enriched, 120.1 nCPM)
- MOSMO: (group enriched, 103.9 nCPM)
- GPR173: (cell type enhanced, 100.0 nCPM)
- MYO16: (cell type enriched, 2064.5 nCPM)
- VENTX: (group enriched, 5.9 nCPM)
- GJA1: (cell type enhanced, 470.8 nCPM)
- AGAP1: (cell type enhanced, 2210.6 nCPM)
- FMNL3 (formin like 3): (cell type enriched, 566.6 nCPM)
- PSMA2 (proteasome 20S subunit alpha 2): (group enriched, 10.7 nCPM)
- SRD5A3: (group enriched, 37.8 nCPM)
- FOLH1 (folate hydrolase 1): (group enriched, 498.6 nCPM)
- THNSL1 (threonine synthase like 1): (cell type enhanced, 8.2 nCPM)
- CLU: (cell type enhanced, 7063.0 nCPM)
- PCDHGB5: (cell type enhanced, 1.1 nCPM)
- CLDN11: (cell type enhanced, 2.8 nCPM)
- PCDHB14: (group enriched, 12.3 nCPM)
- ASPNAT: (cell type enhanced, 172.6 nCPM)
- CELSR2: (cell type enhanced, 49.9 nCPM)
- ESPN: (cell type enhanced, 289.5 nCPM)
- PLEKHA4: (cell type enhanced, 134.1 nCPM)
- MKNK1: (cell type enhanced, 365.3 nCPM)
- SLC31A2: (cell type enhanced, 163.6 nCPM)
- PLPP4: (cell type enhanced, 322.1 nCPM)
- NPNT: (cell type enhanced, 451.8 nCPM)
- BCAR1: (cell type enhanced, 55.0 nCPM)
- ALOX5 (arachidonate 5-lipoxygenase): (group enriched, 280.8 nCPM)
- PLLP: (cell type enhanced, 357.8 nCPM)
- PTPRB: (group enriched, 274.8 nCPM)
- DOCK3: (cell type enhanced, 963.7 nCPM)
- TMOD2: (cell type enhanced, 270.0 nCPM)
- HCG22: (cell type enriched, 133.7 nCPM)
- PTPRD: (group enriched, 3272.7 nCPM)
- SORL1: (group enriched, 2068.7 nCPM)
- HIGD1C: (group enriched, 7.2 nCPM)
- ABCC4: (cell type enhanced, 943.8 nCPM)
- MCC: (cell type enhanced, 896.4 nCPM)
- SEMA3B: (cell type enhanced, 365.3 nCPM)
- DYNC1I1: (cell type enhanced, 705.2 nCPM)
- SHISA7: (group enriched, 57.5 nCPM)
- NRN1: (cell type enhanced, 183.6 nCPM)
- GNB4: (cell type enhanced, 429.8 nCPM)
- GTF2A1L: (cell type enriched, 238.4 nCPM)
- CDH13: (cell type enhanced, 596.9 nCPM)
- KLRC4: (cell type enhanced, 14.6 nCPM)
- OTOR: (cell type enriched, 5.4 nCPM)
- USH1G: (cell type enhanced, 12.3 nCPM)
- ATP6V1G2: (group enriched, 23.2 nCPM)
- DISC1: (cell type enhanced, 1143.7 nCPM)
- ORAI1: (cell type enhanced, 6.4 nCPM)
- MICU3: (cell type enhanced, 250.6 nCPM)
- KHDRBS2: (cell type enhanced, 491.9 nCPM)
- SLC14A1: (cell type enhanced, 477.7 nCPM)
- PCDH17: (cell type enhanced, 255.8 nCPM)
- ENSG00000260836: (cell type enhanced, 2.1 nCPM)
- GATAD1: (cell type enhanced, 122.8 nCPM)
- NKX2-2: (group enriched, 113.9 nCPM)
- LRRC8A: (cell type enhanced, 230.8 nCPM)
- FA2H: (cell type enhanced, 472.0 nCPM)
- SLC4A4: (group enriched, 4233.7 nCPM)
- DPP6: (cell type enhanced, 3309.6 nCPM)
- WNT5B: (cell type enhanced, 231.0 nCPM)
- HSPA1L: (cell type enhanced, 1.7 nCPM)
- EMID1: (cell type enhanced, 107.6 nCPM)
- TMEM132B: (group enriched, 390.5 nCPM)
- ENPP6: (group enriched, 110.2 nCPM)
- ANO4: (cell type enhanced, 940.7 nCPM)
- PRRT1: (group enriched, 9.7 nCPM)
- MANSC1: (cell type enhanced, 13.5 nCPM)
- AP3S2: (cell type enhanced, 77.8 nCPM)
- ILDR2: (cell type enhanced, 282.8 nCPM)
- HHIP: (group enriched, 654.8 nCPM)

Gene class: Elevated expression in Glial cells (cell type group)
